Organism: Homo sapiens
Source: Enrichr library Rummagene transcription factors
Set type: gene sets mined from supplementary tables of open-access papers
Resource: https://rummagene.com/

Genes (27):
KBTBD2, THBS2, KCTD4, PYHIN1, RFTN1, CEMIP2, CNR1, MNDA, PLSCR3, TIPE3, PIWIL4, RASGRP2, SLAMF6, ICAM4, DNAJB11, LZTS1, MILR1, CNKSR2, CCIN, ANKRD35, NKX6-1, CCR7, MARVELD1, GGTA1, CD3E,
MAMLD1, KLF16

Set: PMC10363146-41598 2023 38681 MOESM1 ESM.pdf-446-SOX9 SOX9
Study: PMC10363146
